PD047235
Homo sapiens, Probes & Drugs

Targets (10):
- KMT2A (lysine methyltransferase 2A): biochemical pActivity 5.4
- SLC6A2 (solute carrier family 6 member 2): biochemical pActivity 6.33
- MPO (myeloperoxidase): biochemical pActivity 6.1
- HTR2A (5-hydroxytryptamine receptor 2A): cellular pActivity 8.58
- HTR1A (5-hydroxytryptamine receptor 1A): biochemical pActivity 5.65
- SLC6A3 (solute carrier family 6 member 3): biochemical pActivity 7.08
- HTR1E (5-hydroxytryptamine receptor 1E): agonist; biochemical pActivity 6.3
- HTR2B (5-hydroxytryptamine receptor 2B): biochemical pActivity 7.96
- SLC6A4 (solute carrier family 6 member 4): biochemical pActivity 8.0
- TRPM8 (transient receptor potential cation channel subfamily M member 8): cellular pActivity 4.89
